PMC6126176 F4
Homo sapiens, Enrichr library PFOCR Pathways 2023

Study: PMC6126176
Set type: genes read from a pathway figure of a published paper
Resource: https://pfocr.wikipathways.org/

Genes (58):
RAB32 RGS8 TEAD4 SNRPC TNPO1 MRC1 PSMA2 RAB21 TMEM218 KRTAP2-4 SHISA2 PLD1 TOX3 PTEN PRKCE MET AGA USP53 NIN STRN4 GM11937 GABBR2 SAMD12 MEIS1 PPM1B
INTU ACRV1 CTCF ZMPSTE24 PALMD ZRANB2 PLAU CLOCK LETMD1 MARCKS KRTAP2-3 NACC2 FAS LTA GM11938 ZNF257 GHITM BRWD1 GNRHR PCMTD2 DLG1 SAMD13 KLF15 CSRNP3 ZKSCAN1
F8 HNRNPC ZNF17 MTSS1 TACSTD2 ATG12 MAL2 QSER1
